Organism: Homo sapiens
Source: Enrichr library Rummagene transcription factors
Set type: gene sets mined from supplementary tables of open-access papers
Resource: https://rummagene.com/

Genes (636):
BPTF, HEYL, MAFG, POU3F3, ZBTB6, PROX1, SP1, BMAL1, SOX21, NR5A2, YY2, HOXA10, TCF4, NFIL3, PRRX2, PLAGL1, ATF5, SMARCA5, OTX1, GLI1, GLI3, FOS, MAX, MEIS2, SIX2,
NEUROD1, NR0B1, ONECUT2, SHOX2, RFXAP, INSM1, MIXL1, SNAI1, ZNF410, NKX2-3, RREB1, AR, IRX4, HEY2, NFE2L1, DBP, NFYA, NKX3-2, MAFB, MXD3, ZBTB18, MGA, PAX5, LMO2, KLF15,
HOXA13, GLI2, MYOG, EHF, NR2F6, MNX1, ELF2, HESX1, POU6F2, NCOR1, CEBPB, FOXM1, ZBTB7B, POU3F1, NKX2-1, CTCF, NR3C1, OTX2, TEAD4, GMEB2, CUX2, HOXD10, HOXD9, SMARCC1, ZKSCAN4,
FOXH1, SOX9, HOMEZ, ETV2, HOXB1, RFX5, ATF4, GBX2, OLIG1, BATF3, HSF1, RXRA, NFKB2, ZNF524, FIGLA, NFE2, CDC5L, CREB3, TLX2, HNF4G, ETS2, SCRT2, TP63, MYBL1, DLX5,
HSF2, FOXD2, TCF3, SMARCC2, HIF1A, SOX14, MAZ, NR2C2, CSTA, TFEB, TEAD2, HOXC6, PAX2, ISL1, NR2C1, PRDM4, NR2E3, ELK1, TFAP2E, LBX2, NR1H2, TFE3, STAT4, NFIB, HOXA6,
MSX1, HIVEP2, PITX2, NKX3-1, FOXJ2, HMGB3, ESX1, FOXO1, MITF, GTF2A2, POU4F2, TGIF2LX, ZNF148, HNF1A, RFXANK, ETV4, USF2, SOX15, ELF4, HES5, E2F8, KLF8, ZIC4, STAT1, MAF,
AIRE, IRX5, HBP1, ARNT, ETV5, FOXO3, NFATC1, SMAD5, STAT5B, VAX2, ZFHX3, POU4F1, ZIC2, ERF, E2F5, GSX1, FOXA1, TFAP4, IKZF2, NKX2-8, NKX2-4, GLIS2, KLF6, MXD4, KLF12,
ZNF384, PAX4, ZBTB49, ZBTB4, RORC, ESR1, TBX19, TBX21, MAFA, CDX2, HOXA2, CLOCK, ESRRA, ZHX1, GRHL1, HOXB8, NR1D1, ZNF281, GATA3, FOXP1, KLF5, FOXL1, ENO1, HOXC8, MYCN,
CREB1, MTF1, NANOG, ATF6, FOXD1, RHOXF1, MYB, RFX4, ZIC3, NPAS2, ARID3A, ALX4, WT1, ESRRB, MEOX2, USF1, MBD2, CREB5, SRF, EMX2, MSX2, KLF1, ZHX3, VDR, ZBTB16,
GATA1, MLXIPL, NR4A3, HIC2, NFIX, PITX3, NANOGP8, LMX1A, TLX3, PRRX1, SP2, UBTF, IRF1, MAFF, POU4F3, CEBPG, BMAL2, VSX1, NFE2L2, PAX7, DLX4, EPAS1, KLF4, SPZ1, RFX2,
RFX3, ALX1, SOX10, HOXA5, ATF7, HIVEP1, THAP1, TGIF2LY, JUN, CENPB, FOXO4, MEOX1, PAX6, ZBTB33, HMX1, TEAD3, ZNF263, IRF7, IRX2, HMBOX1, GLIS1, CEBPD, PDX1, NHLH2, HAND2,
TEF, DMAP1, ZIC1, LHX4, DDIT3, SRY, SNAI2, NHLH1, SMAD3, JUND, TEAD1, POU5F1B, ELF1, EGR2, DLX6, NFIC, POU3F4, REST, NFATC4, TBX5, GSX2, GATA2, PHOX2B, HOXD13, SOX7,
HOXC13, MECP2, MYBL2, RFX1, MEF2A, PLAG1, GATA4, HLTF, BACH1, E2F4, TCF7L2, HOXD8, GATA5, HOXC11, KLF16, HSF4, NRF1, GCM2, ATF2, POU2F3, KLF14, FOXK1, MSC, THRB, RBPJ,
HOXB5, BARX2, MXI1, E2F6, EN1, POU2F2, FOXJ1, NRL, E2F7, SNAI3, OLIG2, CREB3L1, ZBTB7A, IRF9, ERG, SREBF1, ZEB1, HNF4A, GABPB1, SMAD2, RARG, GTF2I, MEF2B, BHLHE23, CDX1,
EGR3, FOXI1, HOXA7, TBR1, IRF5, NANOGP1, SMARCA1, FOXA2, PPARD, TP53, HOXA1, ATF3, SCRT1, HOXA9, ZFX, FOXC1, HMGA1, RELA, TGIF2, ZHX2, SMAD9, LHX3, MAFK, FLI1, SOX17,
PGR, MYF5, TFCP2, MEIS3, BHLHE40, TFEC, PITX1, ID4, HOXA4, ZNF784, MEF2C, TFAP2A, SPI1, LEF1, SP4, HMGB2, MZF1, SOX5, NEUROD2, LMX1B, EP300, NCOR2, LHX6, ARNT2, ELK4,
E4F1, PHOX2A, LHX2, THRA, TBX3, OLIG3, TLX1, FOXP3, MNT, SOX13, RELB, DLX2, HMGA2, SPIC, TP73, HNF1B, PKNOX2, PAX1, FOSL1, FOXB1, NFAT5, HOXB2, GATA6, HOXD11, FOXG1,
EN2, SREBF2, NOTO, ONECUT1, STAT5A, TFAP2B, TCF7L1, PKNOX1, CRX, PPARG, FOXF1, PBX3, MLX, SMAD6, BORCS8-MEF2B, IRF8, CEBPA, ID1, FOXN1, LHX9, JDP2, POU5F1, BCL6, ZKSCAN3, GZF1,
HIC1, ISL2, ZNF219, GABPA, EGR4, TWIST1, OVOL1, HINFP, EVX1, MEIS1, SP3, ZSCAN4, ATF1, PRDM1, TFDP3, RUNX3, TGIF1, PPARA, NFYB, CUX1, BHLHE41, HOXB7, NKX2-2, FOXP2, ELK3,
RORA, GCM1, NR4A2, ZBTB14, HOXB13, TBX1, XBP1, FOXC2, NFATC2, FUBP1, SOX4, GSC, GTF2A1, DLX3, FOXF2, FOXA3, SIX5, TBX15, HLF, TFDP1, CXXC1, MECOM, NEUROG2, RAX, YBX1,
PAX9, NR5A1, TCF12, JUNB, NR2E1, TAL1, HES7, AHR, IRF2, BATF, HOXD4, KLF13, HES6, STAT3, HEY1, NR1H4, ZNF143, BRCA1, TCF7, TBXT, ISX, NFYC, ARID5B, GFI1, BCL6B,
PAX8, CEBPE, STAT6, ELF5, ETV3, ZNF740, ZNF282, ESR2, ARX, CREM, STAT2, POU2F1, SSRP1, PBX1, HES1, NR2F2, FOXJ3, RXRB, E2F3, ETV6, SMAD1, IKZF1, BARHL2, VSX2, DLX1,
NR2F1, NR1I2, TBX4, PATZ1, TFAP2C, RARB, HOXB3, RUNX2, FEV, GABPB2, TBP, FOXD3, SP8, SPIB, ETS1, NFKB1, POU6F1, SPDEF, MEIS3P2, CEBPZ, REL, SOX8, HMX2, BHLHA15, NR4A1,
NR1I3, TBX2, ESRRG, NKX6-1, ZNF423, ETV1, MEF2D, SMAD4, ZNF354C, SMAD7, TFAP2D, FOSL2, HOXC10, RARA, BACH2, RUNX1, FOXQ1, EBF1, RXRG, EGR1, PURA, HOXB6, BHLHE22, CPEB1, PAX3,
SOX2, UBP1, EOMES, POU1F1, ZBTB7C, ALX3, VAX1, IRF4, NKX6-2, NR3C2, GFI1B, NFATC3, ELF3, GLIS3, MYOD1, BARX1, EMX1, IRF3, HAND1, E2F2, PROP1, NR6A1, NKX2-5, CBFB, POU3F2,
KLF3, SOX18, PTF1A, MEIS3P1, MESP1, YY1, FOSB, NFIA, MYF6, E2F1, DMBX1

Gene set: PMC5906131-mmc2.xlsx-TF-ADNP ADNP
Study: PMC5906131
